MYOM1 (Homo sapiens): relations recorded in curated interaction databases

MYOM1 interacts with ANKRD28 (IntAct/BioGRID) [PMID 23414517]; C1QTNF9 (IntAct/BioGRID) [PMID 23414517]; CLK1 (BioGRID) [PMID 26167880]; DNAJB6 (IntAct/BioGRID) [PMID 23414517]; DYSF (IntAct/BioGRID) [PMID 23414517]; FMR1 (IntAct) [PMID 31413325]; KRT31 (IntAct/BioGRID) [PMID 32296183]; KRTAP1-1 (IntAct/BioGRID) [PMID 32296183]; KRTAP5-7 (IntAct/BioGRID) [PMID 32296183]; LATS1 (BioGRID) [PMID 33961781]; MTUS2 (IntAct/BioGRID) [PMID 32296183]; MYH9 (HPRD) [PMID 7588733]; PCNA (IntAct) [PMID 26030842]; PDE4DIP (IntAct/BioGRID) [PMID 32296183]; PPP1R16A (IntAct/BioGRID) [PMID 32296183]; SYNE1 (IntAct/BioGRID) [PMID 23414517]; SYNE2 (BioGRID) [PMID 23414517]; TCAP (BioGRID) [PMID 23414517]; TFIP11 (IntAct/BioGRID) [PMID 32296183]; TRIM23 (IntAct/BioGRID) [PMID 32296183]; TSPAN33 (BioGRID) [PMID 33961781]; TTN (IntAct/BioGRID/HPRD) [PMID 7588733, 23414517].